photosensitive trichothiodystrophy 2
Rattus norvegicus, Alliance of Genome Resources disease annotations

A photosensitive trichothiodystrophy that has material basis in homozygous or compound heterozygous mutation in the ERCC3 gene on chromosome 2q14.3.

Identifier: DOID:0111869
Synonyms: TTD2
Parent terms: is a autosomal recessive disease; is a photosensitive trichothiodystrophy
Evidence codes: IEA electronic annotation

Associated genes (1):
- Ercc3 (ERCC excision repair 3, TFIIH core complex helicase subunit): implicated via orthology, IEA based on ERCC3 (Hsa)
